Organism: Homo sapiens
Source: Enrichr library DSigDB
Set type: genes related to a drug: targets, kinase assay hits, perturbation signatures and literature links
Resource: http://tanlab.ucdenver.edu/DSigDB/DSigDBv1.0/

Genes (15):
GNAI1, KCNH2, PARP1, BRCA1, DRD1, TDP1, BAX, RGS12, USP1, CYP1A2, CASP3, RECQL, HBB, TRHR, ARSA

Gene set: 4-Amino-1,8-naphthalimide CTD 00003082
